Organism: Homo sapiens
Source: Harmonizome dataset Pathway Commons Protein-Protein Interactions
Set type: interacting protein
Association: protein-protein associations from low-throughput or high-throughput protein-protein interaction data
Measurement: association by data aggregation

Genes (907):
HNRNPCL1, ZNF541, SYNCRIP, LRRC59, RPSA, MYH14, RCOR3, GTF3C3, PFDN2, RPL19, SLC25A10, SEMG2, MYC, EIF4G3, RRP1, NUCLEOLIN, MAP1A, LCN12, PREX2, RPL21, ACTN3, RFC1, HNRNPA2B1, RPS24, MAP3K5,
APEX1, MRPS5, ANXA2, AP2A1, PADI2, NCOA3, RPL18A, MED27, RPL32, RPA2, MYLK2, BICRA, ATG2A, LAD1, ZMYM2, GOLGA4, PIP, HNRNPUL1, CSNK2B, FN1, PRG4, RRBP1, CLEC11A, TNRC18, TFCP2L1,
RPL15, CDC5L, ZZZ3, SRRM1, VMAC, MUC5AC, ATP5PO, IMMT, RBM43, GNL3, RMDN3, CDK2AP1, BRMS1, ZC3HAV1, GIGYF1, CAVIN3, HNRNPR, TBL1XR1, POLE2, GFAP, ESR1, BAHCC1, SACS, ILF3, MIER1,
PFDN5, SH3KBP1, KIF20B, RAD50, GNB4, EPB41L5, PKP3, KANK2, CSF1, RPN1, WDR62, DDX21, KPNA3, SEC61B, DLGAP4, MUC3A, RPS25, SF3A1, MFHAS1, MRPL44, EPPK1, ADNP, MED13, LONP1, MTDH,
SIN3A, AIFM1, TNFRSF18, ZNF354B, HSPA8, SP3, SH3RF1, RTCB, UBP1, TBL2, ARID4B, POLR1E, RERE, MCF2L2, PREPL, HP1BP3, CEP170, ANLN, SAP30L, SMYD4, DIRAS2, EXOSC1, ZNF740, RPP30, AGPAT1,
NCOR1, ARFGAP1, OBSCN, GOLGA3, NEBL, EP400, CPT1A, MED12L, CHD4, STK31, ANAPC5, FERMT3, PARP1, SRPK2, ZNF703, FMR1, RRP12, CNTRL, DKC1, NFIA, DEK, ARID4A, RBM28, TEX2, RPS13,
WNK4, SPTBN1, ZNF462, TTC21B, MTRF1, HCFC1, PLEC, AJAP1, DHX30, ZMYND8, GTF2I, ATM, ARSB, TENM2, TCOF1, ESD, SLC7A6, EIF4A1, DDX17, MBD3, PDLIM5, ACSM2B, HDAC2, TNS2, SHOC2,
BICD1, FLNC, ZBTB40, LARP1, OTUD4, CABIN1, FOXC2, DUSP15, WIPF1, ETV6, PRRC2A, CALD1, SERPINB4, PPRC1, THRAP3, HADHB, ZNF106, RBM14, TUBB3, UBB, PURA, NPC1L1, MRPS21, HNRNPM, ZNF516,
H2BC12L, MRTFA, NUP153, LIMA1, EHHADH, MRPS31, ACTR2, RPF2, RIMS2, UBTF, SUPT16H, RPS16, RPL11, RPL13A, DDX5, TOP1, NKRF, ARID5B, RUVBL2, HNRNPA1, AHNAK2, MLLT1, DHX58, KCNG3, SURF6,
MATN4, MAP3K7, PIK3R4, CBFB, PLEKHH1, CACNA1G, PPA2, SERPINH1, UQCRFS1, H2AZ1, HCFC2, PLA2G4A, GFPT1, EPC1, AHNAK, FLNA, EMSY, NUP98, ACAD11, FRMPD4, RPL7A, RBM10, PDS5B, SLC25A5, RPS3,
RPS27L, UBC, SPATA31H1, HSPA9, ZNF217, CHD3, RPLP0, MCTP2, MAGEB10, DDX50, RAN, RPS21, G3BP2, THOC6, PWP1, TOP2A, POLR3A, KARS1, PCNA, COPB2, MYO1B, BCL11A, GTPBP4, MYH13, USP48,
GOLGA2, NOP56, CCAR1, ERP44, AKAP8, RAB11FIP5, CWC15, PDLIM4, CTNNB1, CDK2AP2, MIB1, SIPA1L2, HMGB2, SDF4, RPL10, VBP1, SRSF1, AIFM2, TF, ZNF512B, FUS, SETX, RPL3, TRAK1, PTBP1,
MAGI1, RBFA, NAIP, RPS7, TUFM, LGALS1, MRGBP, POP4, POM121, SYNGAP1, DDX54, RPL36, MTCL3, VIM, HSD17B4, RUNX1, CDC42EP1, ATAD3A, FAF2, PBRM1, NOLC1, CTTN, TRIP12, PABPC1, RPS9,
CTCF, HNRNPF, RPS4X, LARP4, NUMA1, H1-1, RPL22, TERF2, CDC16, HSPD1, FLNB, CDK5RAP2, HEATR4, PPP6R3, DNTTIP1, MRPL14, GLYR1, BAZ1A, DYNC1LI1, PRKRA, PGAM5, STAU1, ATP9A, RPS8, PITX2,
SIPA1L3, ZFR, SUMO2, RPA1, HSPA5, RPL5, NGEF, CFAP91, IQGAP1, MYO1D, KIAA0319, RPL8, NFIC, NUP205, FRMD6, TOGARAM1, RREB1, GNB3, MBD2, RRP1B, ATP5F1C, EDC4, HK1, NBPF8, SRSF7,
RPN2, GSN, SRSF5, RPL36A, TFAP4, MYL6B, MED16, PKM, AP4B1, SMC1A, RPL12, RPS6, ZBTB2, RPL36AL, GABRR1, RPL10A, TTF2, MED1, IL16, CFL1, CSNK2A1, ZC3H18, FXR2, TAF2, DDX47,
SSR1, NOP2, GSK3B, THEM6, GTF3C5, DDX27, U2AF2, RPL29, CKAP4, MDM2, TERF2IP, MED23, NR2F2, MCM4, ABCA1, TRAP1, MTA3, TRERF1, PRP4K, DNAJA1, RPS18, PSIP1, CYP2U1, SRSF6, WDR5,
SUCLG2, GATAD2A, SMC6, NR2F1, DDX3X, ABCA9, PTCD3, KHDRBS1, TRRAP, FAM120A, HMG20A, LGALS7B, CCDC106, CNTN5, SNRNP70, RBM47, ESR2, LAMB1, RBFOX2, HNRNPA1L2, CNOT4, S100A8, HR, RBM39, IKZF1,
DENND6B, MTA2, CCM2L, ST6GALNAC6, LBX2, PTPN23, CENPV, MAP3K1, ADAMTS20, RBBP7, LOX, SAP130, RPS4Y1, HNRNPAB, ABRA, DDX51, TRABD2A, MIER3, FANCM, EHMT2, ACTN1, TXNDC5, RPS2, U2SURP, CLTC,
MYO6, ATP6V1D, YAF2, ALPK3, HNRNPA0, MYO18A, TOPBP1, CWC27, EHMT1, XYLT1, WDR18, PALD1, MED12, RALY, POLG, ARPC2, EIF4G1, EXOSC10, QPCTL, MRPS9, GEMIN5, SNX19, RAG1, TFCP2, IPO5,
RSL1D1, PHF12, MRPS2, PSMD2, DDX24, SAMD9L, DNAJB12, LUC7L3, RPL17, DNAH2, VPS41, ARID2, SMARCE1, PRR11, LRRC1, MRPS27, CLASP2, RPL6, COIL, BPTF, ELFN1, RPL7, TMPRSS11A, NAT10, PROSER2,
KPNA4, PSMA3, DENND3, SMARCA5, BRI3BP, BRCA1, CLOCK, SF3B3, KIF12, MED24, SNRPD1, POP1, CAPZB, BCL11B, PRRC2C, FZR1, TNPO1, PGD, UBA1, JUN, HSPA6, ACTR3, DECR1, S100A7, CDC26,
RPS20, ILF2, DDX41, BEND3, BAIAP2L1, PARP2, SHANK2, BUB1, NPR1, TRMT61A, H4C6, ZNF521, JUP, PDHA2, PRDX4, KPNA1, GNB1, HMGB1, CALCOCO2, PPIP5K2, HOXB5, H2AX, NFATC2, ACTC1, PHF20,
NCBP1, MRPL45, MAP7D1, KRI1, PHF6, ZMYM3, MED14, ING1, VRK1, SND1, ITGAL, RPL18, BRD7, LUZP1, RPL3L, SP1, YTHDF2, MYO3B, H1-2, DHX9, HMGB3, ACADM, GPR158, CLSTN1, PRPH,
SMN2, TUBA4A, ABCB1, GNB2, SDHA, TXN, DPM1, KDM1A, CNOT11, PPP2R3B, BRD8, RPS15A, HSPB1, ATP5F1B, SYNE1, AKAP9, PML, TEX10, USP10, RPL13, SERBP1, INSM1, SINHCAF, COPG2, CTR9,
FASTKD1, RPL27A, CHRAC1, HMG20B, ARID1A, SPTBN2, ARG1, PABPC3, ZNF335, RPL14, ZSWIM9, MIER2, TOP2B, GSPT1, SPTAN1, DIP2B, MYH4, SEC11C, RPRD2, ELAVL1, SHE, MDC1, LIMS1, TNR, FOSL2,
TPP1, RPL13AP3, SCYL2, CPSF2, RFC4, HNRNPC, NPM1, RPL37A, SAP30, PHF21A, MYBBP1A, ZNF609, PLOD2, SPRR1B, HNRNPA3, INO80E, MAPKAPK2, PWWP2A, MAX, DDX39B, RUNX2, SMARCB1, PPP1CA, RB1, SRRM2,
EWSR1, SNRPD2, RBBP4, DDX39A, NCCRP1, ZC3H7B, MYH7B, XKRX, WDR36, BRD10, HNRNPH2, DYNLRB1, FIP1L1, RCOR2, ZBTB7B, MYH7, SMARCC2, YBX1, ZBTB18, SPOUT1, RPA3, SNRPF, DBN1, CGN, LACTB,
CAPRIN1, TAF15, ADH5, UPF1, PSMD12, PCBP2, UNC45A, MED4, SQOR, TFRC, HTATSF1, ZNF638, CKAP5, CDV3, NR2F6, KPNA6, SRSF3, NCOR2, ACACA, SFN, RPS12, CEP55, CTBP1, GNL2, ZFP91,
HNRNPU, IDH2, RBMXL2, PES1, RBM25, CLCF1, MKI67, TDG, RUVBL1, CSMD2, AP2M1, SRPK1, TPH1, RACK1, PRKAR1B, HOXA10, HSPA1B, WIZ, H3-3A, BRMS1L, CHAF1B, ZNF827, MYL6, FZD10, HSPA1L,
GATAD2B, RPS3A, CPSF6, TRIM24, SGO2, SF3B1, AGK, IL1B, ACTB, PELP1, TRPM1, LYAR, PABPC5, RPS11, H2BC14, PSMD1, RPL4, RPL28, APPL1, KALRN, RFC2, RPS14, DOK6, TMEM131L, DHX15,
WDFY3, PRPF31, EEF1A2, ACTL6A, NAV3, NRDC, HNRNPD, ING2, GTF3C4, ZHX3, ZFHX3, FLG, H2AC4, USF2, INTS1, DNAJB11, NARS1, HIRA, EFTUD2, ANKFY1, CDYL, IGF2BP2, ZNF592, DACT1, ALKBH7,
NRIP1, CHM, FAM117B, HPF1, MAST4, RPS26, VPS13D, YEATS2, RALGAPA1, MAPK14, PABPC1L, RBMX, GCC2, BBX, GATAD1, RPS17, IKZF2, LRP1B, SCN1A, MYH9, ACACB, NPTX2, PKNOX1, POF1B, MED17,
NFIL3, TUBB6, USP36, RPL24, LAS1L, KLF10, KDM5A, GTF3C2, PRDM16, UBR3, UBAP2L, DDX18, KMT2A, PRKDC, PSMC1, SMTN, RRM1, ZNF687, G3BP1, SENP3, YBX3, BRWD1, ASB2, EPS15L1, NOP58,
CYBA, EMD, HDAC1, C4A, PURB, ESRRA, EXOSC4, HACD3, OPHN1, GSE1, DNAH8, BTAF1, EIF2A, TECR, RDX, KATNAL2, ETV3, RPL23, ERBIN, MRPS22, CROCC, PRDX3, GTF3C1, UBA52, RPL23A,
UBN1, SUDS3, FTSJ3, GAPDH, SHROOM3, RPS23, MTA1, SBNO2, SUCLG1, LUZP2, MRPS15, HDIP1, BCLAF1, SIN3B, UHRF2, DDX3Y, CNN1, RFX7, ZNF586, RPL26L1, UTP3, THYN1, SRSF2, RCOR1, NEFH,
CSE1L, PFDN6, HNRNPK, ZBTB7A, NOMO2, ZZEF1, MYO1C

Gene set: ELMSAN1
ELM2 and Myb/SANT-like domain containing 1.  (NCBI Entrez Gene Database, 91748)
Link: http://www.ncbi.nlm.nih.gov/gene/91748
